polster
Danio rerio, ZFIN single-gene phenotypes, by affected structure or process

The hatching gland rudiment at the time it underlies the forebrain during the early segmentation period.

Identifier: ZFA:0000058
Synonyms: pillow
Parent terms: is a anatomical entity; is a embryonic structure; part of prechordal plate
Aspect: zebrafish anatomy

Genes whose perturbation gives this phenotype (16):
- amotl2a (angiomotin like 2a): (mislocalised) TU + MO1-amotl2a ZDB-PUB-070303-6
- cdh1 (cadherin 1, type 1, E-cadherin (epithelial)): (morphology) WT + MO3-cdh1 + MO4-cdh1 ZDB-PUB-071108-6; (mislocalised) cdh1<rk3/rk3> ZDB-PUB-050523-7; (decreased length) WT + MO3-cdh1 + MO4-cdh1 ZDB-PUB-071108-6
- def6a (DEF6 guanine nucleotide exchange factor a): (mislocalised posteriorly) WT + MO2-def6a ZDB-PUB-111115-2
- desi2 (desumoylating isopeptidase 2): (mislocalised) TU + MO1-desi2 ZDB-PUB-080616-12
- klf17 (KLF transcription factor 17): (absent) klf17<uy23/uy23> ZDB-PUB-190929-3; (aplastic) WT + MO1-klf17 ZDB-PUB-080311-11
- mib1 (MIB E3 ubiquitin protein ligase 1): (increased size) mib1<ta52b/ta52b> ZDB-PUB-970210-17
- ndr1 (nodal-related 1): (aplastic) ndr1<cz35/cz35> ZDB-PUB-970602-19
- rcor1 (REST corepressor 1): (decreased amount) rcor1<sbu54/sbu54> ZDB-PUB-190714-6
- snai1b (snail family zinc finger 1b): (increased length) WT + MO1-snai1b ZDB-PUB-071108-6; (morphology) WT + MO1-snai1b ZDB-PUB-071108-6
- spint2 (serine peptidase inhibitor, Kunitz type, 2): (decreased amount) gz7Tg/gz7Tg + MO1-spint2 + MO2-spint2 ZDB-PUB-210409-12; (decreased amount) TL + MO1-spint2 + MO2-spint2 ZDB-PUB-210409-12
- swap70b (switching B cell complex subunit SWAP70b): (increased distance notochord) WT + MO4-swap70b ZDB-PUB-131122-18
- tbx16 (T-box transcription factor 16): (decreased amount) tbx16<b104/b104> ZDB-PUB-100929-5
- tdgf1 (teratocarcinoma-derived growth factor 1): (aplastic) tdgf1<tz257/tz257> ZDB-PUB-970210-12; (absent) tdgf1<m134/m134> (AB) ZDB-PUB-970210-6
- tdp2b (tyrosyl-DNA phosphodiesterase 2b): (aplastic) WT + MO1-tdp2b + MO2-tdp2b ZDB-PUB-071129-9
- wnt11f2 (wnt 11, family member 2): (decreased size) wnt11f2<tz216/tz216> ZDB-PUB-970210-16; (anterior-posterior polarity) wnt11f2<tx226/tx226> ZDB-PUB-970602-19; (elongated) wnt11f2<tx226/tx226> ZDB-PUB-970602-19; 2 more
- wnt9b (wingless-type MMTV integration site family, member 9B): (increased amount) AB + MO2-wnt9b ZDB-PUB-151112-9; (increased distribution) AB + MO2-wnt9b ZDB-PUB-151112-9
